Phenotype: abnormal tooth morphology
Species: Mus musculus
Database: Mouse Genome Informatics, Mammalian Phenotype annotations of single-gene genotypes
Description: any anomaly in the size, shape or structure of the hard or soft tissues of the skeletal element within the mouth that is composed of dentine and used to procure or masticate food
Identifier: MP:0002100
Synonyms: abnormal teeth morphology; abnormal tooth structure
Parent terms: is a abnormal mouth morphology; is a abnormal dental arch morphology
Child terms with annotated genes: abnormal tooth development (111); brittle teeth (11); abnormal molar morphology (51); abnormal dental pulp cavity morphology (15); abnormal periodontal ligament morphology (12); abnormal tooth hard tissue morphology (64); abnormal incisor morphology (123); abnormal tooth color (38); microdontia (27); macrodontia (21); carious teeth (1); tooth abscess (2); fused teeth (5); abnormal tooth root morphology (17); conical tooth (2); misaligned teeth (62); abnormal tooth number (57)

Genes whose perturbation gives this phenotype (139):
- Itgb6 (integrin beta 6): Itgb6<em1(IMPC)Ccpcz>/Itgb6<em1(IMPC)Ccpcz>
- Pdss2 (prenyl (solanesyl) diphosphate synthase, subunit 2): Pdss2<tm1b(EUCOMM)Hmgu>/Pdss2<+>
- Odaph (odontogenesis associated phosphoprotein): Odaph<em1(IMPC)Ccpcz>/Odaph<em1(IMPC)Ccpcz>
- Tmem273 (transmembrane protein 273): Tmem273<em1(IMPC)Ccpcz>/Tmem273<em1(IMPC)Ccpcz>
- Ropn1l (ropporin 1-like): Ropn1l<tm1b(EUCOMM)Wtsi>/Ropn1l<tm1b(EUCOMM)Wtsi>
- Ptbp2 (polypyrimidine tract binding protein 2): Ptbp2<em1(IMPC)Hmgu>/Ptbp2<+>
- Edaradd (EDAR associated via death domain): Edaradd<cr>/Edaradd<cr> PMID:5893447; Edaradd<cr-Btlr>/Edaradd<cr-Btlr>
- Ccdc90b (coiled-coil domain containing 90B): Ccdc90b<em1(IMPC)J>/Ccdc90b<em1(IMPC)J>
- Kat14 (lysine acetyltransferase 14): Kat14<tm1a(KOMP)Wtsi>/Kat14<tm1a(KOMP)Wtsi>; Kat14<tm1a(KOMP)Wtsi>/Kat14<tm1a(KOMP)Wtsi> PMID:24652767
- Skax11: Skax11/Skax11<+>
- Tyro3 (TYRO3 protein tyrosine kinase 3): Tyro3<em1(IMPC)Ccpcz>/Tyro3<em1(IMPC)Ccpcz>
- Lamb3 (laminin, beta 3): Lamb3<tm1b(KOMP)Wtsi>/Lamb3<tm1b(KOMP)Wtsi>
- Adam23 (a disintegrin and metallopeptidase domain 23): Adam23<tm1b(EUCOMM)Hmgu>/Adam23<+>
- Evc (EvC ciliary complex subunit 1): Evc<tm1Jago>/Evc<tm1Jago> PMID:17660199
- Zfat (zinc finger and AT hook domain containing): Zfat<em1(IMPC)Ccpcz>/Zfat<+>
- Cyp2e1 (cytochrome P450, family 2, subfamily e, polypeptide 1): Cyp2e1<tm1b(KOMP)Wtsi>/Cyp2e1<tm1b(KOMP)Wtsi>
- Itga11 (integrin alpha 11): Itga11<tm1Dgul>/Itga11<tm1Dgul> PMID:17420280; Itga11<em1(IMPC)H>/Itga11<em1(IMPC)H>
- Lgr6 (leucine-rich repeat-containing G protein-coupled receptor 6): Lgr6<em1(IMPC)Ccpcz>/Lgr6<em1(IMPC)Ccpcz>
- Krtap9-5 (keratin associated protein 9-5): Krtap9-5<em1(IMPC)Ccpcz>/Krtap9-5<em1(IMPC)Ccpcz>
- Hsd17b4 (hydroxysteroid (17-beta) dehydrogenase 4): Hsd17b4<em1(IMPC)Tcp>/Hsd17b4<em1(IMPC)Tcp>
- Tead1 (TEA domain family member 1): Tead1<tm1b(KOMP)Wtsi>/Tead1<+>
- Dspp (dentin sialophosphoprotein): Dspp<tm1Kul>/Dspp<tm1Kul> PMID:12721295
- Enam (enamelin): Enam<Rgsc395>/Enam<+> PMID:15649948; Enam<Rgsc514>/Enam<+> PMID:15649948; Enam<Rgsc521>/Enam<+> PMID:15649948; 2 more
- Sostdc1 (sclerostin domain containing 1): Sostdc1<tm2Myan>/Sostdc1<tm2Myan> PMID:17943079
- Fhip1b (FHF complex subunit HOOK interacting protein 1B): Fhip1b<em1(IMPC)Tcp>/Fhip1b<em1(IMPC)Tcp>
- Ambn (ameloblastin): Ambn<tm1Nid>/Ambn<tm1Nid> PMID:15583034
- Prss47 (serine protease 47): Prss47<em1(IMPC)Ccpcz>/Prss47<em1(IMPC)Ccpcz>
- Clock (clock circadian regulator): Clock<em1(IMPC)Ccpcz>/Clock<em1(IMPC)Ccpcz>
- Os9 (amplified in osteosarcoma): Os9<tm1a(EUCOMM)Wtsi>/Os9<tm1a(EUCOMM)Wtsi>
- Fgf10 (fibroblast growth factor 10): Fgf10<tm1Ska>/Fgf10<tm1Ska> PMID:11062007
- Cdkn1b (cyclin dependent kinase inhibitor 1B): Cdkn1b<tm1Ako>/Cdkn1b<tm1Ako> PMID:15154924
- Lrrk1 (leucine-rich repeat kinase 1): Lrrk1<tm1b(KOMP)Wtsi>/Lrrk1<tm1b(KOMP)Wtsi>
- Sox3 (SRY (sex determining region Y)-box 3): Sox3<tm1.1Lja>/Sox3<tm1.1Lja> PMID:14585968; Sox3<tm1.1Lja>/Y PMID:14585968
- Ppp2r1b (protein phosphatase 2, regulatory subunit A, beta): Ppp2r1b<tm1b(EUCOMM)Wtsi>/Ppp2r1b<tm1b(EUCOMM)Wtsi>
- Pax9 (paired box 9): Pax9<tm1Hpt>/Pax9<tm1Hpt> PMID:16236760
- Npepps (aminopeptidase puromycin sensitive): Npepps<em1(IMPC)Hmgu>/Npepps<em1(IMPC)Hmgu>
- Ngfr (nerve growth factor receptor (TNFR superfamily, member 16)): Ngfr<tm1Jae>/Ngfr<tm1Jae> PMID:9268129
- Ncoa3 (nuclear receptor coactivator 3): Ncoa3<tm1b(EUCOMM)Wtsi>/Ncoa3<tm1b(EUCOMM)Wtsi>; Ncoa3<tm1b(EUCOMM)Wtsi>/Ncoa3<+>
- Rps6ka3 (ribosomal protein S6 kinase A3): Rps6ka3<tm1.1Kry>/Y PMID:24416220
- Fam20a (FAM20A, golgi associated secretory pathway pseudokinase): Fam20a<tm1b(KOMP)Wtsi>/Fam20a<tm1b(KOMP)Wtsi>
- pc (phocomelic): pc/pc
- Iac (iris anomaly with cataract): Iac/Iac<+> PMID:3209064
- Slc25a21 (solute carrier family 25 (mitochondrial oxodicarboxylate carrier), member 21): Slc25a21<tm1a(KOMP)Wtsi>/Slc25a21<tm1a(KOMP)Wtsi>
- Wiz (widely-interspaced zinc finger motifs): Wiz<em1(IMPC)Ccpcz>/Wiz<+>
- Atg4b (autophagy related 4B, cysteine peptidase): Atg4b<tm1b(EUCOMM)Hmgu>/Atg4b<tm1b(EUCOMM)Hmgu>
- Hipk2 (homeodomain interacting protein kinase 2): Hipk2<tm2b(EUCOMM)Hmgu>/Hipk2<tm2b(EUCOMM)Hmgu>
- Prdm8 (PR domain containing 8): Prdm8<em1(IMPC)Wtsi>/Prdm8<+>
- Etnppl (ethanolamine phosphate phospholyase): Etnppl<em1(IMPC)Hmgu>/Etnppl<em1(IMPC)Hmgu>
- Slc39a13 (solute carrier family 39 (metal ion transporter), member 13): Slc39a13<tm1Thir>/Slc39a13<tm1Thir> PMID:18985159
- Mmp20 (matrix metallopeptidase 20 (enamelysin)): Mmp20<tm1Jdb>/Mmp20<tm1Jdb> PMID:12393861; Mmp20<em1(IMPC)Ccpcz>/Mmp20<em1(IMPC)Ccpcz>
- Chuk (conserved helix-loop-helix ubiquitous kinase): Chuk<em1(IMPC)Ccpcz>/Chuk<+>
- Slc6a3 (solute carrier family 6 (neurotransmitter transporter, dopamine), member 3): Slc6a3<tm1b(KOMP)Wtsi>/Slc6a3<tm1b(KOMP)Wtsi>
- Itch (itchy, E3 ubiquitin protein ligase): Itch<tm1b(EUCOMM)Hmgu>/Itch<tm1b(EUCOMM)Hmgu>
- Ftl1 (ferritin light polypeptide 1): Ftl1<em1(IMPC)Rbrc>/Ftl1<em1(IMPC)Rbrc>
- Lhx5 (LIM homeobox protein 5): Lhx5<em1(IMPC)Ccpcz>/Lhx5<+>
- Exoc3l2 (exocyst complex component 3-like 2): Exoc3l2<tm1a(KOMP)Wtsi>/Exoc3l2<tm1a(KOMP)Wtsi>
- Hoxb8 (homeobox B8): Hoxb8<tm1Omm>/Hoxb8<tm1Omm> PMID:14623233
- Camk4 (calcium/calmodulin-dependent protein kinase IV): Camk4<em1(IMPC)Ccpcz>/Camk4<em1(IMPC)Ccpcz>
- Pea1: Pea1/? PMID:12955145
- Setd5 (SET domain containing 5): Setd5<tm1a(EUCOMM)Wtsi>/Setd5<+>
- Rlbp1 (retinaldehyde binding protein 1): Rlbp1<tm1b(EUCOMM)Hmgu>/Rlbp1<tm1b(EUCOMM)Hmgu>
- Fbxw20 (F-box and WD-40 domain protein 20): Fbxw20<em1(IMPC)Ccpcz>/Fbxw20<em1(IMPC)Ccpcz>
- Map3k11 (mitogen-activated protein kinase kinase kinase 11): Map3k11<m1J>/Map3k11<m1J>
- Zdhhc20 (zinc finger, DHHC domain containing 20): Zdhhc20<em1(IMPC)Hmgu>/Zdhhc20<em1(IMPC)Hmgu>
- Gy (gyro deletion region): Gy/Y PMID:3460077
- Edar (ectodysplasin-A receptor): Edar<dl>/Edar<+> PMID:5361555; Edar<dl-Btlr>/Edar<dl-Btlr>; Edar<Dl-slk>/Edar<+> PMID:270322; 1 more
- Pbx3 (pre B cell leukemia homeobox 3): Pbx3<tm1b(EUCOMM)Wtsi>/Pbx3<+>
- Parva (parvin, alpha): Parva<em1(IMPC)Ccpcz>/Parva<+>
- Esyt1 (extended synaptotagmin-like protein 1): Esyt1<em1(IMPC)Hmgu>/Esyt1<em1(IMPC)Hmgu>
- Smg1 (SMG1 nonsense mediated mRNA decay associated PI3K related kinase): Smg1<Gt(AG0297)Wtsi>/Smg1<+> PMID:23277562
- Tppp3 (tubulin polymerization-promoting protein family member 3): Tppp3<em1(IMPC)Ccpcz>/Tppp3<+>
- Fbxw16 (F-box and WD-40 domain protein 16): Fbxw16<em1(IMPC)Ccpcz>/Fbxw16<+>
- crf22: crf22/crf22 PMID:12955145
- Asphd1 (aspartate beta-hydroxylase domain containing 1): Asphd1<em1(IMPC)Ccpcz>/Asphd1<em1(IMPC)Ccpcz>
- Mtmr9 (myotubularin related protein 9): Mtmr9<tm1Wum>/Mtmr9<+> PMID:22056831
- Wsb2 (WD repeat and SOCS box-containing 2): Wsb2<tm1b(EUCOMM)Hmgu>/Wsb2<tm1b(EUCOMM)Hmgu>
- Eda (ectodysplasin-A): Eda<Ta-43H>/Y
- Abi3bp (ABI family member 3 binding protein): Abi3bp<tm1e.1(KOMP)Mbp>/Abi3bp<tm1e.1(KOMP)Mbp>
- Sp6 (trans-acting transcription factor 6): Sp6<tm1.1Ibmm>/Sp6<tm1.1Ibmm> PMID:18297738
- Fam219a (family with sequence similarity 219, member A): Fam219a<em1(IMPC)Ccpcz>/Fam219a<em1(IMPC)Ccpcz>
- Ypel2 (yippee like 2): Ypel2<em1(IMPC)Tcp>/Ypel2<em1(IMPC)Tcp>
- sc (screwtail): sc/sc PMID:14857343
- Ddc (dopa decarboxylase): Ddc<em1(IMPC)Hmgu>/Ddc<+>
- Eif3k (eukaryotic translation initiation factor 3, subunit K): Eif3k<em1(IMPC)Hmgu>/Eif3k<+>
- Ltbp3 (latent transforming growth factor beta binding protein 3): Ltbp3<em1(IMPC)Ccpcz>/Ltbp3<em1(IMPC)Ccpcz>
- Lrp4 (low density lipoprotein receptor-related protein 4): Lrp4<mdig-3J>/Lrp4<mdig-3J>
- Kcnn4 (potassium intermediate/small conductance calcium-activated channel, subfamily N, member 4): Kcnn4<em1(IMPC)Ccpcz>/Kcnn4<em1(IMPC)Ccpcz>
- Mecp2 (methyl CpG binding protein 2): Mecp2<tm1.1Bird>/Y PMID:11242117; Mecp2<tm1.1Bird>/Mecp2<tm1.1Bird> PMID:11242117
- Rgs2 (regulator of G-protein signaling 2): Rgs2<em1(IMPC)H>/Rgs2<em1(IMPC)H>
- Hoxb1 (homeobox B1): Hoxb1<tm1Mrc>/Hoxb1<tm1Mrc> PMID:8898234; Hoxb1<tm2Mrc>/Hoxb1<tm2Mrc> PMID:8898234
- Miga2 (mitoguardin 2): Miga2<tm1a(KOMP)Wtsi>/Miga2<tm1a(KOMP)Wtsi>
- Fam227b (family with sequence similarity 227, member B): Fam227b<em1(IMPC)Ccpcz>/Fam227b<em1(IMPC)Ccpcz>
- Polr1b (polymerase (RNA) I polypeptide B): Polr1b<em1(IMPC)Tcp>/Polr1b<+>
- Nsun2 (NOL1/NOP2/Sun domain family member 2): Nsun2<tm1a(EUCOMM)Wtsi>/Nsun2<tm1a(EUCOMM)Wtsi>; Nsun2<tm1a(EUCOMM)Wtsi>/Nsun2<tm1a(EUCOMM)Wtsi> PMID:24652767
- Dcaf5 (DDB1 and CUL4 associated factor 5): Dcaf5<em1(IMPC)Ccpcz>/Dcaf5<em1(IMPC)Ccpcz>
- Cyb5d1 (cytochrome b5 domain containing 1): Cyb5d1<tm1.1(KOMP)Vlcg>/Cyb5d1<tm1.1(KOMP)Vlcg>
- Rbbp7 (retinoblastoma binding protein 7, chromatin remodeling factor): Rbbp7<tm1a(EUCOMM)Wtsi>/Y
- Fmc1 (formation of mitochondrial complex V assembly factor 1): Fmc1<tm1b(EUCOMM)Wtsi>/Fmc1<+>
- Samm50 (SAMM50 sorting and assembly machinery component): Samm50<em1(IMPC)Hmgu>/Samm50<+>
- Spry2 (sprouty RTK signaling antagonist 2): Spry2<tm1.1Mrt>/Spry2<tm1.1Mrt> PMID:34423857
- Aff3 (AF4/FMR2 family, member 3): Aff3<tm1a(EUCOMM)Wtsi>/Aff3<tm1a(EUCOMM)Wtsi>
- Msx1 (msh homeobox 1): Msx1<tm1Rilm>/Msx1<tm1Rilm> PMID:7914451
- Sparc (secreted acidic cysteine rich glycoprotein): Sparc<tm1a(EUCOMM)Wtsi>/Sparc<tm1a(EUCOMM)Wtsi>
- Sh3pxd2b (SH3 and PX domains 2B): Sh3pxd2b<Gt(GST_1527_E5)Lex>/Sh3pxd2b<Gt(GST_1527_E5)Lex> PMID:20137777
- Gfpt2 (glutamine fructose-6-phosphate transaminase 2): Gfpt2<tm1b(EUCOMM)Wtsi>/Gfpt2<tm1b(EUCOMM)Wtsi>
- Mex3b (mex3 RNA binding family member B): Mex3b<tm1b(KOMP)Wtsi>/Mex3b<tm1b(KOMP)Wtsi>
- Pitx2 (paired-like homeodomain transcription factor 2): Pitx2<tm1.1Dmm>/Pitx2<tm2Sac> PMID:21898763; Pitx2<tm1b(EUCOMM)Wtsi>/Pitx2<+>
- Rhobtb3 (Rho-related BTB domain containing 3): Rhobtb3<tm1a(KOMP)Wtsi>/Rhobtb3<tm1a(KOMP)Wtsi>; Rhobtb3<tm1a(KOMP)Wtsi>/Rhobtb3<tm1a(KOMP)Wtsi> PMID:24652767
- Hbs1l (Hbs1-like (S. cerevisiae)): Hbs1l<tm1a(KOMP)Wtsi>/Hbs1l<tm1a(KOMP)Wtsi> PMID:30707697
- Chd1 (chromodomain helicase DNA binding protein 1): Chd1<tm1b(KOMP)Wtsi>/Chd1<+>
- Fam20c (FAM20C, golgi associated secretory pathway kinase): Fam20c<tm1Lex>/Fam20c<tm1Lex> PMID:22732358
- Nfe2l2 (nuclear factor, erythroid derived 2, like 2): Nfe2l2<tm1Mym>/Nfe2l2<tm1Mym> PMID:15265007; Nfe2l2<em1(IMPC)Ccpcz>/Nfe2l2<em1(IMPC)Ccpcz>
- Slx4 (SLX4 structure-specific endonuclease subunit): Slx4<tm1a(EUCOMM)Wtsi>/Slx4<tm1a(EUCOMM)Wtsi> PMID:21240276
- Erf (Ets2 repressor factor): Erf<tm1.1(KOMP)Mbp>/Erf<+>
- Cnnm4 (cyclin M4): Cnnm4<tm1a(EUCOMM)Wtsi>/Cnnm4<tm1a(EUCOMM)Wtsi> PMID:24339795
- Agap1 (ArfGAP with GTPase domain, ankyrin repeat and PH domain 1): Agap1<tm1a(EUCOMM)Wtsi>/Agap1<tm1a(EUCOMM)Wtsi>
- Pabir2 (PABIR family member 2): Pabir2<em1(IMPC)Ccpcz>/Y; Pabir2<em1(IMPC)Ccpcz>/Pabir2<em1(IMPC)Ccpcz>
- Bbx (bobby sox HMG box containing): Bbx<tm1a(EUCOMM)Wtsi>/Bbx<tm1a(EUCOMM)Wtsi>; Bbx<tm1a(EUCOMM)Wtsi>/Bbx<tm1a(EUCOMM)Wtsi> PMID:24652767
- Amelx (amelogenin, X-linked): Amelx<tm1Kul>/Amelx<tm1Kul> PMID:11406633; Amelx<em1(IMPC)Ccpcz>/Y; Amelx<em1(IMPC)Ccpcz>/Amelx<em1(IMPC)Ccpcz>; 1 more
- Sirt1 (sirtuin 1): Sirt1<tm1b(EUCOMM)Wtsi>/Sirt1<tm1b(EUCOMM)Wtsi>
- Alpl (alkaline phosphatase, liver/bone/kidney): Alpl<tm1Sor>/Alpl<tm1Sor> PMID:7550313
- Spred1 (sprouty protein with EVH-1 domain 1, related sequence): Spred1<em1(IMPC)Ccpcz>/Spred1<em1(IMPC)Ccpcz>
- Bmp7 (bone morphogenetic protein 7): Bmp7<tm1.2Dgra>/Bmp7<tm1.2Dgra> PMID:19127565
- Fgf20 (fibroblast growth factor 20): Fgf20<em1(IMPC)Ccpcz>/Fgf20<em1(IMPC)Ccpcz>
- Src (src proto-oncogene, non-receptor tyrosine kinase): Src<inl>/Src<inl> PMID:26464974
- Ssu2 (ssu-2 homolog): Ssu2<tm1.1Xmx>/Ssu2<+> PMID:27680507; Ssu2<tm1.1Xmx>/Ssu2<tm1.1Xmx> PMID:27680507
- Tent5a (terminal nucleotidyltransferase 5A): Tent5a<em1(IMPC)Ccpcz>/Tent5a<em1(IMPC)Ccpcz>
- Bcorl1 (BCL6 co-repressor-like 1): Bcorl1<em1(IMPC)Tcp>/Y
- Tgfb1 (transforming growth factor, beta 1): Tgfb1<tm1(Tgfb3)Kul>/Tgfb1<tm1(Tgfb3)Kul> PMID:24056369
- Ptpn9 (protein tyrosine phosphatase, non-receptor type 9): Ptpn9<tm1Dny>/Ptpn9<tm1Dny> PMID:16330817
- Ltbp1 (latent transforming growth factor beta binding protein 1): Ltbp1<tm1a(EUCOMM)Wtsi>/Ltbp1<tm1a(EUCOMM)Wtsi>
- Oas1c (2'-5' oligoadenylate synthetase 1C): Oas1c<em1(IMPC)Ccpcz>/Oas1c<em1(IMPC)Ccpcz>
- Gja1 (gap junction protein, alpha 1): Gja1<M1Jrt>/Gja1<+> PMID:16155213
- Cabp5 (calcium binding protein 5): Cabp5<tm1b(KOMP)Wtsi>/Cabp5<tm1b(KOMP)Wtsi>
- Mink1 (misshapen-like kinase 1 (zebrafish)): Mink1<em1(IMPC)Tcp>/Mink1<em1(IMPC)Tcp>
- Meis3 (Meis homeobox 3): Meis3<tm1b(EUCOMM)Hmgu>/Meis3<tm1b(EUCOMM)Hmgu>
- Nfam1 (Nfat activating molecule with ITAM motif 1): Nfam1<em1(IMPC)Ccpcz>/Nfam1<em1(IMPC)Ccpcz>
- Akap9 (A kinase anchor protein 9): Akap9<tm1a(KOMP)Wtsi>/Akap9<+> PMID:24652767
- Fbxw18 (F-box and WD-40 domain protein 18): Fbxw18<em1(IMPC)Ccpcz>/Fbxw18<+>; Fbxw18<em1(IMPC)Ccpcz>/Fbxw18<em1(IMPC)Ccpcz>

Further genes annotated to more specific terms (190):
4930453N24Rik, Acp4, Acvr2a, Adamts2, Adgrf2, Agpat2, Alkbh1, am3, Amtn, Ank, Ano5, Antxr1, Arl6, Atr, B9d2, Barx1, Baz1b, Bcl11b, Bnip2, Br, Ca6, can, Cbx2, Ccdc154, Ccl2,
Ccnd1, Cdo1, Cdon, Chaserr, Chst14, Clcn5, Clcn7, Cobll1, Col10a1, Col1a1, Cpne7, Crebbp, Csf1, Csf1r, Csgalnact1, Ctnnb1, Ctsk, Ctsl, Dcn, di, Diaph1, Dip2a, Disp1, Dlx5, Dmp1,
Dmrt3, Dnm3os, Dym, E330023G01Rik, Ednra, Ehbp1l1, Ehd1, Ehmt1, Evc2, Fanci, Far, Fgf9, Fgfr1, Fgfr2, Fgfr3, Fig4, Fos, Foxa2, Foxn3, Foxn4, Fst, Fuz, Gas1, Gata3, Gli2,
Gli3, Grem2, Gtf2ird1, Hfm, Hhat, Hsp90aa1, Ibsp, Ide, Idua, Ift27, Ift88, Il1r1, Inhba, Irf6, Irx1, It, jb, Jmjd4, Klhl25, Klk4, Lama3, Lama5, Lamc2, Lef1, Lmna,
Lpar1, Lrp6, Lztfl1, Mast4, Mecom, Mitf, Mmp14, Morc2a, Msx2, Mtf2, Myzap, Nectin1, Nectin3, Nf2, Nfic, Nkx2-3, Nos2, Notum, Nphp3, Npr2, Nsd2, Osr2, Ostm1, Otud7a, Papss2,
Peak1, Peds1, Postn, Pou1f1, Prickle1, Ptch1, Pthlh, Pvr, Rai1, Rdns, Recql4, Relt, Rgsc1371, Rgsc1460, Rgsc1473, Rgsc1490, Rgsc268, Rgsc448, Rgsc615, Rogdi, Rpgrip1l, Rspo2, Runx2, Sack1h, Satb2,
Sim2, sims, Sirt6, Slc10a7, Slc20a2, Slc24a4, Slc4a2, Slc4a4, Slc6a5, Smpd3, snol, Snx10, Sp3, Spi1, Spry4, Stag1, Strada, Tbx1, Tchp, Tcirg1, Thpr, Tnfrsf11a, Tnfsf11, Tnn, Tom1l2,
Traf6, Trex1, Trp63, Trps1, Uros, Vax1, Vegfa, Vwde, Wdr72, Wnt10a, Wwp2, Zic3, Zic5, Zmpste24, Zzef1
